# MP:0002816 colitis

Organism: Mus musculus
Source: Enrichr library MGI Mammalian Phenotype 2017
Set type: genes associated with a phenotype

Genes (29):
Abcb1b Pip Crlf2 Foxp3 Was Ahr Il2 Runx3 Il10 Sirt6 Plg Smad3 Muc2 Rigi Cebpe Gnai2 Itgb7 Tcra Nfil3 Agr2 Ltbp4 Esr2 Rorc Rag2 Il10rb
Ltb Prkdc Tcrb Tslp
